Organism: Homo sapiens
Source: ChEA3 tissue library, innate immunity
Content: genes co-expressed with the factor in samples of this tissue

Co-expressed genes (300):
UBXN6, FGF8, SHH, ARHGEF26, EEF1A1P31, AC004386.4, SCYL3, KAT7, SPATA17, PLAG1, SIX3, NAALADL2, SHISA2, RP11-324H7.1, CNDP1, DPP6, RP11-354K4.1, ANK3, NEUROD1, CPEB1, RPS3AP46, ARID5B, CTD-2062F14.2, PLD5, MARCKSL1P2,
COL8A1, RP11-24B13.2, CCNI2, RP5-928E24.4, DCD, AC006509.7, SLC60A2P1, ERBB3, RP11-38O23.4, SLC24A2, HEPACAM, ANKS1B, EYA1, SHOX, SLC13A5, SKINT1L, SLC4A1, MAB21L3, CDH19, SRGAP1, CLDN11, AC008565.1, NMD3, ZBTB25, ZNF546,
SLC3A1, EXPH5, CEP41, RP11-229P13.2, OR9Q1, GEMIN6, Z97634.3, RIT1, MTND1P23, PKP2, FANCD2, ZNF285, RP11-325O24.5, OSBPL6, RP11-93O17.2, ZNF462, FAM107A, CHST12, COMP, RNF152, SPP2, RIC8B, MIX23, PCDHA5, RBM22P2,
U2AF1L4, HNRNPA1P54, PRRT2, RP11-628J14.1, CCBE1, UBE2D4, CDIN1, KB-1980E6.2, AC109486.1, CRPPA, WDR43, KLHL30, MGA, ZNHIT1, RP11-503N18.5, GDPGP1, GOLGA6L2, RNF215, PDZD8, ZC3H8, GJD2, TBC1D8B, ZNF280B, NHSL1, RAD54L2,
RPSAP48, GSDMB, RP11-484L7.1, ASB3, RP11-290O12.1, CHST6, PGM5P2, GRAMD4P3, TRIML2, RP11-350O14.18, SAG, RP5-994D16.11, REXO1L1P, AC009060.1, GSTO2, CIBAR1P2, H4C15, PGBD4, ZNF397, KCNB1, PCDHB1, BTBD9, ETFBKMT, FRK, PCSK5,
RPS6KA5, MS4A2, MIA2, PIGR, GOLGA6L6, SPINK9, MARVELD2, ATAD3C, MARVELD3, RIMS2, RP11-113I24.1, LIX1, LETM1, BMPR1B, RP11-358L22.2, CYP3A5, SLC30A7, SLX4IP, TMEM212, NEK5, H2BC26, ZBTB8B, SLC35A3, SULT1B1, ZNF835,
FBXL17, COG8, AC073065.3, NPFFR1, PLA2R1, CTD-2521M24.4, HERC2P5, INPP5F, MYLK3, AFG2A, HERC2P8, LIPH, GUSBP3, TRIM59, PPM1K, SLC9A4, PPIAL4G, DIP2C-AS1, MROH7, VSIG10, TTLL5, GPLD1, POTEC, CA5A, ADAM32,
MGAT4C, HOXB13, TOGARAM2, SENP5, SLC4A5, TMEM144, CNOT7, MINAR2, GCNT3, SCN2B, MRPS23, DEPDC4, ALG14, ZNF26, CMB9-22P13.1, DNASE1, KSR2, GOLGA6L22, RP11-629F19.1, ZNF268, MCF2L2, SCRG1, CYP2C9, PRKAR2A, ADAMTSL3,
HAS2, CCDC170, GANC, AC156455.2, KCNE4, MC2R, FFAR2, CCDC122, TMTC3, ZDHHC14, CDC27P1, COL28A1, RHD, ANXA8L1, HLA-V, METTL8, SYT14, NPIPB4, ARID3A, L2HGDH, TTC19, MECOM, KCNJ6, RASEF, ABCC9,
ZNF527, PTGR3, SLC26A4, AC008914.1, KLRD1, METTL21A, FAM221A, PDE10A, WDPCP, RP11-814E24.1, EFNA5, CACNA1D, RP11-154D6.2, CFAP74, HTN1, EIF5A2, LYRM1, FSIP2, LMOD3, POLR1C, GABBR2, HNRNPL, CFAP69, RP11-56L13.4, FBXO15,
TMPRSS4, PTPN14, FAM228B, DNAL1, RP1-321E8.5, FAM124A, ANKRD30B, FBXL18, CFAP54, HERC4, RP11-578F21.4, LRRC74BNL, NOPCHAP1, CYP46A1, PDZD7, ONECUT3, SLC35G5, NAV3, GYG2P1, AL023875.1, TCF21, TRIM41, FGF12, ZNF333, TRIM72,
KDELR1, IRAK1BP1, SMAD9, HNRNPA1P40, CCDC169, ZBTB8A, FAM241A, CFAP92, AP002962.1, MTHFD2P1, ZNF70, TIPE1, IGSF9, ZDHHC15, USP8, STXBP3, MOGAT3, SRRM4, GLIPR1L2, PIWIL3, ZNF829, GALNT9, GNRHR2, C2CD3, LHX9

Transcription factor: ZNF688 (zinc finger protein 688)
